# NONMMUG021280

Organism: Mus musculus
Source: miEAA, NPInter precursor

microRNAs (3):
- mmu-mir-145a
- mmu-mir-23a
- mmu-mir-23b
